creatine:sodium symporter activity
Rattus norvegicus, Gene Ontology annotations

Enables the transfer of a solute or solutes from one side of a membrane to the other according to the reaction: creatine(out) + Na+(out) = creatine(in) + Na+(in).

Identifier: GO:0005309
Parent terms: is a creatine transmembrane transporter activity; is a monocarboxylate:sodium symporter activity
Aspect: molecular function
Evidence codes: IDA direct assay; IEA electronic annotation; ISO sequence orthology

Genes annotated directly (1):
- Slc6a8 (solute carrier family 6 member 8): enables, IDA PMID:12069495; IDA PMID:12433955; IDA PMID:15702372; IDA PMID:32115505; 3 more
